mgat2
Homo sapiens, Harmonizome dataset GeneRIF Biological Term Annotations

mannosyl (alpha-1,6-)-glycoprotein beta-1,2-N-acetylglucosaminyltransferase. The product of this gene is a Golgi enzyme catalyzing an essential step in the conversion of oligomannose to complex N-glycans. The enzyme has the typical glycosyltransferase domains: a short N-terminal cytoplasmic domain, a hydrophobic non-cleavable signal-anchor domain, and a C-terminal catalytic domain. Mutations in this gene may lead to carbohydrate-deficient glycoprotein syndrome, type II. The coding region of this gene is intronless. Transcript variants with a spliced 5' UTR may exist, but their biological validity has not been determined. [provided by RefSeq, Jul 2008] (NCBI Entrez Gene Database, 4247)

Set type: biological term
Association: gene-biological term associations from literature-supported statements describing functions of genes
Measurement: association by literature curation

Genes (3):
- DGAT1 (diacylglycerol O-acyltransferase 1)
- MGAT2 (alpha-1,6-mannosyl-glycoprotein 2-beta-N-acetylglucosaminyltransferase)
- MOGAT2 (monoacylglycerol O-acyltransferase 2)
